Organism: Homo sapiens
Source: Rat Genome Database disease ontology annotations
Evidence codes: IAGP association of genotype and phenotype

Genes annotated directly (2):
- NUBPL (NUBP iron-sulfur cluster assembly factor, mitochondrial): IAGP from ClinVar PMID:20818383; IAGP from ClinVar PMID:23553477
- NOTCH3 (notch receptor 3): IAGP from ClinVar PMID:25741868

Disease: Tension-Type Headache
A common primary headache disorder, characterized by a dull, non-pulsatile, diffuse, band-like (or vice-like) PAIN of mild to moderate intensity in the HEAD; SCALP; or NECK. The subtypes are classified by frequency and severity of symptoms. There is no clear cause even though it has been associated with MUSCLE CONTRACTION and stress. (International Classification of Headache Disorders, 2nd ed. Cephalalgia 2004: suppl 1)
Identifier: DOID:9008339
Synonyms: Idiopathic Headache; Idiopathic Headaches; Psychogenic Headache; Psychogenic Headaches; Stress Headache; Stress Headaches
Parent terms: is a Primary Headache Disorders
